Organism: Homo sapiens
Source: Probes & Drugs

Targets (17):
- TP53 (tumor protein p53): biochemical pActivity 5.05
- PTGS1 (prostaglandin-endoperoxide synthase 1): biochemical pActivity 4.83; cellular pActivity 4.79
- PPO2: biochemical pActivity 4.8
- FBXO3 (F-box protein 3): biochemical pActivity 5.1
- IMPDH1 (inosine monophosphate dehydrogenase 1): inhibitor
- HPRT1 (hypoxanthine phosphoribosyltransferase 1): inhibitor
- AMPC: biochemical pActivity 4.45
- PUNA: biochemical pActivity 4.1
- TDP1 (tyrosyl-DNA phosphodiesterase 1): biochemical pActivity 4.5
- KDM4E (lysine demethylase 4E): biochemical pActivity 4.7
- HBB (hemoglobin subunit beta): biochemical pActivity 5.35
- FFP: biochemical pActivity 4.4
- ALDH1A1 (aldehyde dehydrogenase 1 family member A1): biochemical pActivity 5.1
- TGR: biochemical pActivity 4.8
- IMPDH2 (inosine monophosphate dehydrogenase 2): inhibitor
- PPAT (phosphoribosyl pyrophosphate amidotransferase): inhibitor; drug target
- HPGD (15-hydroxyprostaglandin dehydrogenase): biochemical pActivity 4.55

Compound: MERCAPTOPURINE
